Organism: Escherichia coli K-12
Source: Gene Ontology annotations
Aspect: molecular function
Evidence codes: IDA direct assay; IEA electronic annotation

Genes annotated directly (2):
- preA: contributes to, IDA PMID:21169495; IDA PMID:34097066 | enables, IEA
- preT: contributes to, IDA PMID:21169495; IDA PMID:34097066 | enables, IEA

Complexes and other annotated entities (1):
- NAD-dependent dihydropyrimidine dehydrogenase complex: enables, IDA PMID:21169495

GO term: dihydropyrimidine dehydrogenase (NAD+) activity
Catalysis of the reaction: a 5,6-dihydropyrimidine (5,6-dihydrouracil or 5,6-dihydrothymine) + NAD+ = a pyrimidine (uracil or thymine) + NADH + H+.
Identifier: GO:0004159
Parent terms: is a oxidoreductase activity, acting on the CH-CH group of donors, NAD or NADP as acceptor
